# Tietz syndrome

Organism: Xenopus tropicalis
Source: Alliance of Genome Resources disease annotations
Evidence codes: IEA electronic annotation

A syndrome that is characterized by congenital profound bilateral sensorineural hearing loss and generalized albino-like hypopigmentation of skin, eyes and hair that has material basis in mutation in the MITF gene on chromosome 3p13.

Associated genes (1):
- mitf (melanocyte inducing transcription factor): implicated via orthology, IEA based on MITF (Hsa), Mitf (Mmu)

Identifier: DOID:0090002
Synonyms: albinism and complete nerve deafness; albinism-deafness of Tietz; hypopigmentation-deafness of Tietz; TADS; Tietz albinism-deafness syndrome
Parent terms: is a oculocutaneous albinism; is a autosomal dominant disease; is a syndrome; is a Deafness
